Phenotype: stomatitis
Species: Mus musculus
Database: Mouse Genome Informatics, Mammalian Phenotype annotations of single-gene genotypes
Description: inflammation of the mucous lining of the mouth
Identifier: MP:0003746
Parent terms: is a abnormal digestive system physiology; is a increased inflammatory response

Genes whose perturbation gives this phenotype (1):
- Traf3ip2 (TRAF3 interacting protein 2): Traf3ip2<tm1.1Lix>/Traf3ip2<tm1.1Lix> PMID:18624351
